Organism: Drosophila melanogaster
Source: Alliance of Genome Resources curated wild-type expression

Genes expressed here (1):
- exex (extra-extra): (third instar larval stage, in situ reporter) PMID:27168166

Structure: larval A1-7-innervating VL2 motor neuron
Motor neuron of the larva that synapses to the ventral longitudinal muscle 2 (muscle 13) of A1-7 with a type Ib bouton. Its cell body is ipsilateral to the target muscle at the distal edge of the CNS (Hoang and Chiba, 2001; Kohsaka et al., 2015). It fasciculates with the intersegmental nerve branch b (ISNb), which also contains other neurons that innervate ventrolateral internal muscles (Kohsaka et al., 2015). It innervates the muscle of the segment immediately posterior to its soma (Kohsaka et al., 2015). During metamorphosis, this neuron (at least in neuromeres T3-A3) switches targets and becomes adult persistent motor neuron 13-Ib (Banerjee et al., 2016).
Identifier: FBbt:00110292
Parent terms: is a abdominal segment motor neuron; is a lineage NB3-1 primary motor neuron; is a type Ib motor neuron; is a larval internal muscle motor neuron; is a larval A1-7-innervating ISN motor neuron
